Organism: Homo sapiens
Source: KEA3, STRING.bind library
Content: physical partners from STRING

Interacting proteins (19):
- PRKAG2 (protein kinase AMP-activated non-catalytic subunit gamma 2)
- SLC2A10 (solute carrier family 2 member 10)
- TSKS (testis specific serine kinase substrate)
- CAMKK1 (calcium/calmodulin dependent protein kinase kinase 1)
- PRKAG1 (protein kinase AMP-activated non-catalytic subunit gamma 1)
- STK39 (serine/threonine kinase 39)
- SLC2A8 (solute carrier family 2 member 8)
- OXSR1 (oxidative stress responsive kinase 1)
- PRKAB2 (protein kinase AMP-activated non-catalytic subunit beta 2)
- SLC2A12 (solute carrier family 2 member 12)
- SLC2A6 (solute carrier family 2 member 6)
- STRADA (STE20 related adaptor alpha)
- STRADB (STE20 related adaptor beta)
- CAB39 (calcium binding protein 39)
- PRKAG3 (protein kinase AMP-activated non-catalytic subunit gamma 3)
- CAMKK2 (calcium/calmodulin dependent protein kinase kinase 2)
- SLC2A13 (solute carrier family 2 member 13)
- PRKAB1 (protein kinase AMP-activated non-catalytic subunit beta 1)
- CAB39L (calcium binding protein 39 like)

Kinase: TSSK2 (testis specific serine kinase 2)
